nose disease
Saccharomyces cerevisiae S288C, Alliance of Genome Resources disease annotations

Disorders of the nose, general or unspecified.

Identifier: DOID:2825
Synonyms: disorder of the nose; nasal disease; Nasal Diseases; Nasal Disorder; nasal disorders; nose diseases
Parent terms: is a Otorhinolaryngologic Diseases; is a upper respiratory tract disease
Child terms with annotated genes: paranasal sinus disease (4); nasal cavity disease (15); Nose Neoplasms (3)
Evidence codes: IEA electronic annotation

Associated genes (8):
- CTA1 (catalase A): marker via orthology, IEA based on CAT (Hsa)
- CTS2 (putative chitinase): marker via orthology, IEA based on CHIA (Hsa), CHIT1 (Hsa)
- CTT1 (catalase T): marker via orthology, IEA based on CAT (Hsa)
- GTT2 (glutathione transferase GTT2): implicated via orthology, IEA based on GSTT1 (Hsa)
- PDE2 (3',5'-cyclic-nucleotide phosphodiesterase PDE2): implicated via orthology, IEA based on PDE4D (Hsa)
- SOD1 (superoxide dismutase SOD1): marker via orthology, IEA based on SOD1 (Hsa)
- SOD2 (superoxide dismutase SOD2): marker via orthology, IEA based on SOD2 (Hsa)
- STE6 (ATP-binding cassette a-factor transporter STE6): marker via orthology, IEA based on ABCB1 (Hsa)

Further genes annotated to more specific terms (11):
- RAD4 (Rad4p)
- FIS1 (Fis1p)
- SNF5 (Snf5p)
- RAD10 (DNA repair protein RAD10)
- FZO1 (mitofusin)
- CDC42 (Rho family GTPase CDC42)
- HMX1 (Hmx1p)
- MGM1 (dynamin-related GTPase MGM1)
- SFH1 (Sfh1p)
- UTP21 (rRNA-processing protein UTP21)
- DIB1 (U4/U6-U5 snRNP complex subunit DIB1)
